# GPR171

Organism: Homo sapiens
Source: miEAA, miRTarBase mature

microRNAs (2):
hsa-miR-330-3p hsa-miR-607
